clathrin coat of trans-Golgi network vesicle
Saccharomyces cerevisiae S288C, Gene Ontology annotations

A clathrin coat found on a vesicle of the trans-Golgi network.

Identifier: GO:0030130
Synonyms: clathrin coat of TGN vesicle
Parent terms: is a clathrin vesicle coat; part of Golgi apparatus; part of trans-Golgi network transport vesicle membrane
Child terms with annotated genes: AP-1 adaptor complex (6)
Aspect: cellular component
Evidence codes: IEA electronic annotation

Genes annotated directly (2):
- CHC1 (clathrin heavy chain): part of, IEA
- CLC1 (clathrin light chain CLC1): part of, IEA

Further genes annotated to more specific terms (6):
- APM1 (Apm1p)
- APL2 (Apl2p)
- APL4 (AP-1 complex subunit gamma)
- APL1 (Apl1p)
- APS1 (Aps1p)
- APM2 (Apm2p)
